Phenotype: Simplified gyral pattern
Organism: Homo sapiens
Source: Human Phenotype Ontology gene annotations
An abnormality of the cerebral cortex with fewer gyri but with normal cortical thickness. This pattern is usually often associated with congenital microcephaly.
Identifier: HP:0009879
Synonyms: Cortical gyral simplification
Parent terms: is a Abnormal cortical gyration

Genes with this phenotype in their diseases (95):
- AHDC1 (AT-hook DNA binding motif containing 1): AHDC1-related intellectual disability - obstructive sleep apnea - mild dysmorphism syndrome (OMIM:615829, 3/8)
- ANKLE2 (ankyrin repeat and LEM domain containing 2): microcephaly 16, primary, autosomal recessive (OMIM:616681, 1/1)
- ARID1A (AT-rich interaction domain 1A): Coffin-Siris syndrome (ORPHA:1465, occasional)
- ARID1B (AT-rich interaction domain 1B): Coffin-Siris syndrome (ORPHA:1465, occasional)
- ARID2 (AT-rich interaction domain 2): Coffin-Siris syndrome (ORPHA:1465, occasional)
- ASNS (asparagine synthetase (glutamine-hydrolyzing)): congenital microcephaly - severe encephalopathy - progressive cerebral atrophy syndrome (OMIM:615574, 9/12)
- ASPM (assembly factor for spindle microtubules): microcephaly 5, primary, autosomal recessive (OMIM:608716, 1/1)
- C2CD3 (C2 domain containing 3 centriole elongation regulator): orofaciodigital syndrome type 14 (OMIM:615948)
- CASK (calcium/calmodulin dependent serine protein kinase): syndromic X-linked intellectual disability Najm type (OMIM:300749, 5/5)
- CDC40 (cell division cycle 40): pontocerebellar hypoplasia, type 15 (OMIM:619302, 6/8)
- CDK4 (cyclin dependent kinase 4): primary autosomal recessive microcephaly 31 (OMIM:621507, 1/2)
- CDK5RAP2 (CDK5 regulatory subunit associated protein 2): microcephaly 3, primary, autosomal recessive (OMIM:604804, 1/1)
- CDK6 (cyclin dependent kinase 6): microcephaly 12, primary, autosomal recessive (OMIM:616080, 2/2)
- CENPE (centromere protein E): microcephaly 13, primary, autosomal recessive (OMIM:616051, 1/2)
- CEP152 (centrosomal protein 152): microcephaly 9, primary, autosomal recessive (OMIM:614852, 11/11); Seckel syndrome 5 (OMIM:613823, 5/5)
- CEP295 (centrosomal protein 295): Seckel syndrome 11 (OMIM:620767, 3/3)
- CIT (citron rho-interacting serine/threonine kinase): microcephaly 17, primary, autosomal recessive (OMIM:617090, 5/5)
- CLP1 (cleavage factor polyribonucleotide kinase subunit 1): Pontocerebellar hypoplasia type 10 (ORPHA:411493, occasional); pontocerebellar hypoplasia type 10 (OMIM:615803)
- COPB2 (coat protein complex I subunit beta 2): osteoporosis, childhood- or juvenile-onset, with developmental delay (OMIM:619884, 2/6); microcephaly 19, primary, autosomal recessive (OMIM:617800, 2/2)
- CRNKL1 (crooked neck pre-mRNA splicing factor 1): progressive microcephaly with simplified gyral pattern and cerebellar hypoplasia (OMIM:621436, 8/8)
- CSNK2A1 (casein kinase 2 alpha 1): Okur-Chung neurodevelopmental syndrome (OMIM:617062, 1/5)
- CUL4B (cullin 4B): intellectual developmental disorder, X-linked, syndromic, Cabezas type (OMIM:300354, occasional)
- DCHS1 (dachsous cadherin-related 1): van Maldergem syndrome 1 (OMIM:601390)
- DONSON (DNA replication fork stabilization factor DONSON): microcephaly, short stature, and limb abnormalities (OMIM:617604, 1/29); microcephaly-micromelia syndrome (OMIM:251230)
- DPF2 (double PHD fingers 2): Coffin-Siris syndrome (ORPHA:1465, occasional)
- DYNC1I2 (dynein cytoplasmic 1 intermediate chain 2): neurodevelopmental disorder with microcephaly and structural brain anomalies (OMIM:618492, 3/3)
- ERCC1 (ERCC excision repair 1, endonuclease non-catalytic subunit): cerebrooculofacioskeletal syndrome 4 (OMIM:610758, 1/1)
- EXOC7 (exocyst complex component 7): neurodevelopmental disorder with seizures and brain atrophy (OMIM:619072)
- FAM177A1 (family with sequence similarity 177 member A1): neurodevelopmental disorder with white matter abnormalities and gait disturbance (OMIM:621152, 1/5)
- FEM1B (fem-1 homolog B): neurodevelopmental disorder with behavioral, ear, and skeletal abnormalities (OMIM:621263, 1/4)
- FKRP (fukutin related protein): muscular dystrophy-dystroglycanopathy (congenital with brain and eye anomalies), type A5 (OMIM:613153, 1/1)
- FOXG1 (forkhead box G1): FOXG1 disorder (OMIM:613454, 11/11)
- GFM2 (GTP dependent ribosome recycling factor mitochondrial GFM2): combined oxidative phosphorylation deficiency 39 (OMIM:618397, 2/2)
- GLS (glutaminase): developmental and epileptic encephalopathy, 71 (OMIM:618328, 2/3)
- GMNN (geminin DNA replication inhibitor): Meier-Gorlin syndrome 6 (OMIM:616835)
- GON4L (gon-4 like): Li-Takada-Miyake syndrome (OMIM:621212, 2/2)
- GTF3C3 (general transcription factor IIIC subunit 3): neurodevelopmental disorder with dysmorphic facies, brain anomalies, and seizures (OMIM:621201, 1/1)
- GTPBP1 (GTP binding protein 1): neurodevelopmental disorder with characteristic facial and ectodermal features and tetraparesis 1 (OMIM:620888, 1/1)
- GTPBP2 (GTP binding protein 2): Jaberi-Elahi syndrome (OMIM:617988, 6/6)
- IER3IP1 (immediate early response 3 interacting protein 1): microcephaly, epilepsy, and diabetes syndrome 1 (OMIM:614231, 2/2)
- INTS11 (integrator complex subunit 11): neurodevelopmental disorder with motor and language delay, ocular defects, and brain abnormalities (OMIM:620428, 2/2)
- KATNB1 (katanin regulatory subunit B1): lissencephaly 6 with microcephaly (OMIM:616212, 4/4)
- KIF11 (kinesin family member 11): microcephaly with or without chorioretinopathy, lymphedema, or impaired intellectual development (OMIM:152950)
- KIF14 (kinesin family member 14): microcephaly 20, primary, autosomal recessive (OMIM:617914)
- LIPT2 (lipoyl(octanoyl) transferase 2): encephalopathy, neonatal severe, with lactic acidosis and brain abnormalities (OMIM:617668, 1/3)
- LMNB1 (lamin B1): microcephaly 26, primary, autosomal dominant (OMIM:619179, 4/9)
- LMNB2 (lamin B2): microcephaly 27, primary, autosomal dominant (OMIM:619180, 1/5); progressive myoclonic epilepsy type 9 (OMIM:616540, 1/2)
- LRPPRC (leucine rich pentatricopeptide repeat containing): congenital lactic acidosis, Saguenay-Lac-Saint-Jean type (OMIM:220111, 1/6)
- MAST1 (microtubule associated serine/threonine kinase 1): mega-corpus-callosum syndrome with cerebellar hypoplasia and cortical malformations (OMIM:618273, 4/6)
- MED27 (mediator complex subunit 27): neurodevelopmental disorder with spasticity, cataracts, and cerebellar hypoplasia (OMIM:619286, 1/14)
- MPDZ (multiple PDZ domain crumbs cell polarity complex component): hydrocephalus, nonsyndromic, autosomal recessive 2 (OMIM:615219)
- NDE1 (nudE neurodevelopment protein 1): lissencephaly 4 (OMIM:614019, 5/6)
- NDUFA6 (NADH:ubiquinone oxidoreductase subunit A6): mitochondrial complex I deficiency, nuclear type 33 (OMIM:618253, 1/4)
- NSRP1 (nuclear speckle splicing regulatory protein 1): neurodevelopmental disorder with spasticity, seizures, and brain abnormalities (OMIM:620001, 3/4)
- OSGEP (O-sialoglycoprotein endopeptidase): Galloway-Mowat syndrome 3 (OMIM:617729)
- PDCD6IP (programmed cell death 6 interacting protein): microcephaly 29, primary, autosomal recessive (OMIM:620047, 1/2)
- PLK4 (polo like kinase 4): microcephaly and chorioretinopathy 2 (OMIM:616171)
- PNKP (polynucleotide kinase 3'-phosphatase): microcephaly, seizures, and developmental delay (OMIM:613402)
- POGZ (pogo transposable element derived with ZNF domain): intellectual disability-microcephaly-strabismus-behavioral abnormalities syndrome (OMIM:616364, 3/9)
- PPIL1 (peptidylprolyl isomerase like 1): pontocerebellar hypoplasia, type 14 (OMIM:619301, 5/8)
- PRKDC (protein kinase, DNA-activated, catalytic subunit): severe combined immunodeficiency due to DNA-PKcs deficiency (OMIM:615966, occasional)
- PSAT1 (phosphoserine aminotransferase 1): Phosphoserine aminotransferase deficiency, infantile/juvenile form (ORPHA:284417, occasional)
- QARS1 (glutaminyl-tRNA synthetase 1): diffuse cerebral and cerebellar atrophy - intractable seizures - progressive microcephaly syndrome (OMIM:615760)
- RTTN (rotatin): Microcephalic cortical malformations-short stature due to RTTN deficiency (ORPHA:468631, occasional)
- SMARCA4 (SWI/SNF related BAF chromatin remodeling complex subunit ATPase 4): Coffin-Siris syndrome (ORPHA:1465, occasional)
- SMARCB1 (SWI/SNF related BAF chromatin remodeling complex subunit B1): Coffin-Siris syndrome (ORPHA:1465, occasional)
- SMARCC2 (SWI/SNF related BAF chromatin remodeling complex subunit C2): Coffin-Siris syndrome (ORPHA:1465, occasional)
- SMARCD1 (SWI/SNF related BAF chromatin remodeling complex subunit D1): Coffin-Siris syndrome (ORPHA:1465, occasional)
- SMARCE1 (SWI/SNF related BAF chromatin remodeling complex subunit E1): Coffin-Siris syndrome (ORPHA:1465, occasional)
- SMPD4 (sphingomyelin phosphodiesterase 4): neurodevelopmental disorder with microcephaly, arthrogryposis, and structural brain anomalies (OMIM:618622, 12/18)
- SNAPIN (SNAP associated protein): neurodevelopmental disorder with structural brain abnormalities and craniofacial abnormalities (OMIM:621393, 1/1)
- SON (SON DNA and RNA binding protein): ZTTK syndrome (ORPHA:500150, occasional)
- SOX11 (SRY-box transcription factor 11): Coffin-Siris syndrome (ORPHA:1465, occasional)
- SOX4 (SRY-box transcription factor 4): Coffin-Siris syndrome (ORPHA:1465, occasional)
- SPOP (speckle type BTB/POZ protein): neurodevelopmental disorder with microcephaly and dysmorphic facies (OMIM:618828, 1/1)
- STAMBP (STAM binding protein): microcephaly-capillary malformation syndrome (OMIM:614261, 9/9)
- STIL (STIL centriolar assembly protein): microcephaly 7, primary, autosomal recessive (OMIM:612703, 2/2)
- TMEM222 (transmembrane protein 222): neurodevelopmental disorder with motor and speech delay and behavioral abnormalities (OMIM:619470, 1/15)
- TRAIP (TRAF interacting protein): Seckel syndrome 9 (OMIM:616777, 2/3)
- TRAPPC12 (trafficking protein particle complex subunit 12): early-onset progressive encephalopathy-hearing loss-pons hypoplasia-brain atrophy syndrome (OMIM:617669, 3/3)
- TSEN2 (tRNA splicing endonuclease subunit 2): pontocerebellar hypoplasia type 2B (OMIM:612389, 1/1)
- TTC5 (tetratricopeptide repeat domain 5): neurodevelopmental disorder with cerebral atrophy and variable facial dysmorphism (OMIM:619244, 7/8)
- TUBB2A (tubulin beta 2A class IIa): complex cortical dysplasia with other brain malformations 5 (OMIM:615763, 1/2)
- TUBB3 (tubulin beta 3 class III): complex cortical dysplasia with other brain malformations 1 (OMIM:614039, 5/9); Cortical dysgenesis with pontocerebellar hypoplasia due to TUBB3 mutation (ORPHA:300570, frequent)
- TUBGCP6 (tubulin gamma complex component 6): microcephaly and chorioretinopathy 1 (OMIM:251270)
- VLDLR (very low density lipoprotein receptor): cerebellar ataxia, impaired intellectual development, and dysequilibrium syndrome 1 (OMIM:224050)
- VRK1 (VRK serine/threonine kinase 1): neuronopathy, distal hereditary motor, autosomal recessive 10 (OMIM:620542, 3/7)
- WDR62 (WD repeat domain 62): microcephaly 2, primary, autosomal recessive, with or without cortical malformations (OMIM:604317, 2/2)
- WSB2 (WD repeat and SOCS box containing 2): Luo-Agrawal neurodevelopmental syndrome (OMIM:621552, 1/5)
- WWOX (WW domain containing oxidoreductase): developmental and epileptic encephalopathy, 28 (OMIM:616211, 1/1)
- XRCC4 (X-ray repair cross complementing 4): short stature, microcephaly, and endocrine dysfunction (OMIM:616541)
- YRDC (yrdC N6-threonylcarbamoyltransferase domain containing): Galloway-Mowat syndrome 10 (OMIM:619609, 1/2)
- YWHAZ (tyrosine 3-monooxygenase/tryptophan 5-monooxygenase activation protein zeta): Popov-Chang syndrome (OMIM:618428, 4/4)
- ZNF335 (zinc finger protein 335): microcephalic primordial dwarfism due to ZNF335 deficiency (OMIM:615095); Microcephalic primordial dwarfism due to ZNF335 deficiency (ORPHA:329228, very frequent)
- ZNF526 (zinc finger protein 526): Dentici-Novelli neurodevelopmental syndrome (OMIM:619877, 3/5)

Genes in whose patients this phenotype was looked for and not seen (1):
- RNU12 (RNA, U12 small nuclear): autosomal recessive spinocerebellar ataxia 33 (OMIM:620208, 0/5)
